microRNA set: TP53
Species: Rattus norvegicus
Database: miEAA, NPInter mature

microRNAs (1):
- rno-miR-31a-5p
